Gene list: PMC11004450__F1
Species: Homo sapiens
Database: Harmonizome dataset PFOCR Pathway Figure Associations 2024
Description: Single cell and bulk RNA expression analyses identify enhanced hexosamine biosynthetic pathway and O-GlcNAcylation in acute myeloid leukemia blasts and stem cells (Pathway Figure Optical Character Recognition, )
Study: PMC11004450
Link: https://pfocr.wikipathways.org/figures/PMC11004450__F1.html
Set type: pathway
Association: protein-pathway associations extracted from figures in published literature
Measurement: association by literature curation

Genes (7):
GNPNAT1, GPI, NAGK, OGA, OGT, PGM3, UAP1
